PMC4807092-pone.0152574.s006.xlsx-Sheet1-ACVR1B ACVR1B
Homo sapiens, Enrichr library Rummagene kinases

Study: PMC4807092
Set type: gene sets mined from supplementary tables of open-access papers
Resource: https://rummagene.com/

Genes (153):
ADGRA2, ALK, ALOX12B, APC, APCDD1, AR, ARID1B, ASXL1, ATM, ATR, ATRX, AURKA, AURKB, AXIN1, BAP1, BARD1, BCL2, BCL2A1, BCL6, BLM, BRCA1, BRCA2, BRIP1, CBL, CCN6,
CCND3, CCNE1, CDH1, CDH2, CDH20, CDH5, CHEK2, CHUK, CREBBP, CSF1R, CTNNB1, CUL4A, CUL4B, CYP17A1, DAXX, DDR2, DIS3, DNMT1, DNMT3A, DOT1L, EGFR, EP300, EPHA3, EPHA5, EPHA6,
EPHA7, EPHB1, EPHB6, ERBB2, ERBB4, FANCA, FANCC, FANCD2, FANCI, FANCM, FAT3, FGF23, FGFR2, FGFR4, FLT1, FLT3, FLT4, FUBP1, GATA2, GATA3, GNAS, GRIN2A, GSK3B, HNF1A, HSP90AA1,
HSP90AA4P, IGF2R, IKBKE, IKZF1, IL7R, IRS2, JAK3, KAT6A, KDM5A, KDM6A, KDR, KLHL6, KMT2A, KMT2C, LRP1B, LRP6, LTK, MAML1, MAP3K1, MLH1, MSH6, MTOR, MUTYH, MYCN, NCOR1,
NKX2-1, NOTCH1, NOTCH2, NOTCH3, NOTCH4, NSD1, NTRK1, PAK3, PAK5, PALB2, PARP1, PARP3, PARP4, PDGFRA, PDGFRB, PHLPP2, PIK3CG, PIK3R1, PIK3R2, PKHD1, PLCG1, PMS2, PNRC1, PPP2R1A, PRKAR1A,
PTCH1, PTPRD, RAD51D, RAD54L, RB1, RET, RICTOR, RNF43, ROS1, RPTOR, SETBP1, SETD2, SH2B3, SMAD2, SMARCA4, SPEN, STAT4, STK11, TBX3, TET2, TNFRSF14, TP53, TRRAP, TSC1, TSHR,
VHL, XRCC3, ZNF217
